Relations of Homo sapiens CTSF in curated interaction databases, through Pathway Commons

CTSF interacts with BAGE2 (BioGRID) [PMID 33961781]; C1QTNF7 (BioGRID) [PMID 33961781]; C1QTNF9B (BioGRID) [PMID 33961781]; C1orf54 (BioGRID) [PMID 33961781]; CCL3L1 (BioGRID) [PMID 33961781]; CCL3L3 (BioGRID) [PMID 33961781]; CD74 (HPRD) [PMID 10748235]; CGREF1 (BioGRID) [PMID 33961781]; CLEC12B (BioGRID) [PMID 33961781]; CRISP2 (IntAct/BioGRID) [PMID 28514442]; CSTA (BioGRID) [PMID 33961781]; CSTB (BioGRID) [PMID 33961781]; DEFA1 (IntAct/BioGRID) [PMID 28514442, 33961781]; DEFA1B (IntAct/BioGRID) [PMID 28514442, 33961781]; DEFA6 (IntAct/BioGRID) [PMID 28514442]; DEFB109B (BioGRID) [PMID 33961781]; DEFB135 (BioGRID) [PMID 33961781]; EDDM3A (BioGRID) [PMID 33961781]; FBXO2 (BioGRID) [PMID 33961781]; FMOD (BioGRID) [PMID 33961781]; GALNT10 (BioGRID) [PMID 33961781]; GAPDHS (BioGRID) [PMID 33961781]; GFAP (BioGRID) [PMID 33961781]; HSD3B2 (IntAct/BioGRID) [PMID 28514442, 33961781]; IGF2R (BioGRID) [PMID 33961781].
CTSF interacts with INSL5 (IntAct/BioGRID) [PMID 28514442, 33961781]; ISLR (BioGRID) [PMID 26186194, 33961781]; LCN6 (BioGRID) [PMID 33961781]; LLCFC1 (BioGRID) [PMID 33961781]; LY86 (BioGRID) [PMID 33961781]; LYZL6 (BioGRID) [PMID 33961781]; NRSN1 (BioGRID) [PMID 33961781]; PATE1 (BioGRID) [PMID 33961781]; PDGFRA (BioGRID) [PMID 33961781]; PON2 (IntAct/BioGRID) [PMID 26186194, 28514442, 33961781]; PTPRK (IntAct/BioGRID) [PMID 26186194, 28514442, 33961781]; RAMP2 (BioGRID) [PMID 33961781]; RLN1 (BioGRID) [PMID 33961781]; SCGB2A2 (BioGRID) [PMID 33961781]; SIAE (IntAct/BioGRID) [PMID 28514442]; SLURP1 (BioGRID) [PMID 33961781]; SPCS1 (BioGRID) [PMID 33961781]; SUSD4 (BioGRID) [PMID 26186194, 33961781]; TRIM55 (BioGRID) [PMID 31391242].